Set: HMGN1
Species: Homo sapiens
Database: Harmonizome dataset Pathway Commons Protein-Protein Interactions
Description: high mobility group nucleosome binding domain 1. The protein encoded by this gene binds nucleosomal DNA and is associated with transcriptionally active chromatin. Along with a similar protein, HMG17, the encoded protein may help maintain an open chromatin configuration around transcribable genes. [provided by RefSeq, Aug 2011] (NCBI Entrez Gene Database, 3150)
Link: http://www.ncbi.nlm.nih.gov/gene/3150
Set type: interacting protein
Association: protein-protein associations from low-throughput or high-throughput protein-protein interaction data
Measurement: association by data aggregation

Genes (25):
BTG2, PRKACG, PPIP5K1, ERCC8, HMGN2, NRF1, RPS6KA4, ERCC6, IRF2, POLR2A, SLC38A3, YWHAZ, CSNK2A1, SPP1, LIG4, PRKCA, EP300, RPS6KA3, HDGF, PRKACA, PPP1CC, NFE2, RPS6KA5, UBC, TERF2
